Hemifacial Microsomia
Homo sapiens, Harmonizome dataset DisGeNET Gene-Disease Associations

Link: https://www.disgenet.org/browser/0/1/0/C3495417
Set type: disease
Association: gene-disease associations curated from genetic association studies
Measurement: genetic association by data aggregation from genome-wide association and other genetic association studies

Genes (7):
- SLC46A1 (solute carrier family 46 member 1)
- PLCD3 (phospholipase C delta 3)
- FGF8 (fibroblast growth factor 8)
- CHD7 (chromodomain helicase DNA binding protein 7)
- MYT1 (myelin transcription factor 1)
- OTX2 (orthodenticle homeobox 2)
- ALB (albumin)
